Organism: Homo sapiens
Source: Enrichr library Rare Diseases AutoRIF Gene Lists
Set type: genes associated with a disease
Resource: https://amp.pharm.mssm.edu/geneshot/

Genes (107):
AAAS, ACE, ACTA2, ADAMTS10, ADAMTS2, ADAMTSL2, ADAMTSL4, AGA, AGTR2, ANG, ARC, BAD, BCR, BGN, BOLL, C2, C3, CA2, CAD, CAST, CBS, CD33, CD4, CEACAM5, CEL,
CHAT, COIL, COL1A1, COL1A2, COL2A1, COL3A1, COL5A2, DAO, DCN, EBP, EGF, ELN, FBN1, FBN2, FBN3, FLNA, FURIN, GAL, GAN, HP, KIN, KY, LOX, LRP1, LTBP1,
LTBP2, MAL, MAPK1, MARCO, MARS1, MED12, MFAP5, MMP2, MMP9, MSN, MTHFR, MVP, MYH11, MYLK, NF1, NMS, NODAL, NOS3, NOTCH1, NTM, PDGFRB, PGD, PIP, PKD1, PKD2,
POLE, POMC, PRKG1, PTPN11, PTS, RAN, REN, RET, RHO, SCD, SKI, SLC2A10, SMAD2, SMAD3, SMAD4, SMAD7, SMS, SRI, STAT3, TG, TGFB1, TGFB2, TGFB3, TGFBR1, TGFBR2,
TGFBR3, THBS1, TNF, TTPA, UBC, VIP, ZDHHC9

Gene set: Marfan syndrome
